malaria
Homo sapiens, Rat Genome Database disease ontology annotations

A parasitic protozoa infectious disease characterized as a vector-borne infectious disease caused by the presence of protozoan parasites of the genus Plasmodium in the red blood cells, transmitted from an infected to an uninfected individual by the bite of anopheline mosquitoes, and characterized by periodic attacks of chills and fever that coincide with mass destruction of blood cells and the release of toxic substances by the parasite at the end of each reproductive cycle.

Identifier: DOID:12365
Synonyms: ICAM1-RELATED CONDITION; induced malaria; MALS; marsh fever; NCR3-RELATED CONDITION; NOS2-RELATED CONDITION
Parent terms: is a parasitic infectious disease; is a parasitic protozoa infectious disease
Child terms with annotated genes: Plasmodium vivax malaria (2); Plasmodium falciparum malaria (20); cerebral malaria (13); Malarial Anemia (3)
Evidence codes: EXP inferred from experiment; IAGP association of genotype and phenotype; IDA direct assay; IEP expression pattern; ISO sequence orthology; ISS sequence or structural similarity

Genes annotated directly (56):
- APOE (apolipoprotein E): IAGP PMID:24116184
- KIR3DL1 (killer cell immunoglobulin like receptor, three Ig domains and long cytoplasmic tail 1): severity, IAGP PMID:21889618
- IL33 (interleukin 33): ISO PMID:28359899
- IL33R (interleukin 33 receptor): ISO PMID:28359899
- EPHA2 (EPH receptor A2): EXP from CTD PMID:26612952
- ICAM1 (intercellular adhesion molecule 1): EXP from CTD; IAGP from ClinVar; IAGP from ClinVar PMID:25741868; 1 more | susceptibility, IAGP from OMIM
- CD163 (CD163 molecule): exacerbates, IEP PMID:22290142 | severity, IEP PMID:18632918
- SPP1 (secreted phosphoprotein 1): ISO PMID:16552072
- EPHB3 (EPH receptor B3): ISO PMID:25784101
- ABCB1 (ATP binding cassette subfamily B member 1): IDA PMID:19331170 | susceptibility, IAGP PMID:28422980 | treatment, IAGP PMID:17015054; IAGP PMID:28934955
- SLC4A1 (solute carrier family 4 member 1 (Diego blood group)): EXP from CTD; IAGP from OMIM; IAGP from ClinVar PMID:10745622; 6 more
- HP (haptoglobin): EXP from CTD PMID:16597321
- ACKR1 (atypical chemokine receptor 1 (Duffy blood group)): EXP from CTD; IAGP from ClinVar; IAGP from OMIM; 1 more
- CRP (C-reactive protein): EXP from CTD PMID:8730300
- PKLR (pyruvate kinase L/R): ISS from MouseDO | susceptibility, IAGP PMID:20377593; ISO PMID:14595440
- MIR142 (microRNA 142): treatment, ISO PMID:28123381
- FOXP3 (forkhead box P3): IEP PMID:19338000 | disease progression, IEP PMID:16169501
- TIRAP (TIR domain containing adaptor protein): EXP from CTD PMID:17322885; IAGP from OMIM; IAGP from ClinVar PMID:25741868
- PRF1 (perforin 1): ISO PMID:21525386
- CD1D (CD1d molecule): ameliorates, ISO PMID:12938235 | exacerbates, ISO PMID:24703850
- TNF (tumor necrosis factor): EXP from CTD; IAGP from ClinVar; IAGP from ClinVar PMID:12759288 | susceptibility, IAGP from OMIM; IAGP PMID:10369255
- AICDA (activation induced cytidine deaminase): ISO PMID:27980783
- ACE (angiotensin I converting enzyme): severity, ISO PMID:31234939
- PROCR (protein C receptor): disease progression, IEP PMID:27671831
- MIRLET7C (microRNA let-7c): treatment, ISO PMID:28123381
- FCGR2A (Fc gamma receptor IIa): EXP from CTD; IAGP PMID:19965803 | susceptibility, IAGP from OMIM
- TREM1 (triggering receptor expressed on myeloid cells 1): severity, IAGP PMID:27671831; IEP PMID:27671831
- LTBR (lymphotoxin beta receptor): EXP from CTD PMID:15788153
- MIR122 (microRNA 122): treatment, ISO PMID:28123381
- CD40LG (CD40 ligand): severity, ISO PMID:11485931
- EPHB2 (EPH receptor B2): ISO PMID:25784101
- CD68 (CD68 molecule): EXP from CTD PMID:26216124
- SCN8A (sodium voltage-gated channel alpha subunit 8): IAGP from ClinVar PMID:25741868
- NCR3 (natural cytotoxicity triggering receptor 3): EXP from CTD; IAGP from ClinVar | susceptibility, IAGP from OMIM
- CTLA4 (cytotoxic T-lymphocyte associated protein 4): disease progression, IEP PMID:28892065 | treatment, ISO PMID:28892065
- KIR3DS1 (killer cell immunoglobulin like receptor, three Ig domains and short cytoplasmic tail 1): exacerbates, IAGP PMID:21889618
- NOS2 (nitric oxide synthase 2): EXP from CTD; IAGP from ClinVar; IAGP from OMIM; 2 more
- MKI67 (marker of proliferation Ki-67): ISO PMID:21931708
- TBX21 (T-box transcription factor 21): IEP PMID:19338000
- TSLP (thymic stromal lymphopoietin): ISO PMID:28955823
- CD36 (CD36 molecule (CD36 blood group)): EXP from CTD; IAGP from OMIM; IAGP from ClinVar PMID:25741868
- EPHB6 (EPH receptor B6): ISO PMID:25784101
- IL27 (interleukin 27): ISO PMID:24522137 | ameliorates, ISO PMID:26968425
- HBB (hemoglobin subunit beta): EXP from CTD; IAGP from OMIM; IAGP from ClinVar PMID:10846826; 14 more | resistance, IAGP PMID:11001883
- CD40 (CD40 molecule): severity, ISO PMID:11485931
- SLC19A1 (solute carrier family 19 member 1): IAGP PMID:27198213
- CISH (cytokine inducible SH2 containing protein): EXP from CTD | susceptibility, IAGP from OMIM
- CR1 (complement C3b/C4b receptor 1 (Knops blood group)): EXP from CTD; IAGP from ClinVar; IAGP from OMIM; 1 more
- FCGR2B (Fc gamma receptor IIb): EXP from CTD; ISS from MouseDO | susceptibility, IAGP from OMIM
- GYPC (glycophorin C (Gerbich blood group)): EXP from CTD; IAGP from ClinVar; IAGP from OMIM; 1 more
- G6PD (glucose-6-phosphate dehydrogenase): EXP from CTD; IAGP from OMIM; IAGP from ClinVar PMID:10571945; 13 more | severity, IAGP PMID:24615128 | susceptibility, IAGP PMID:25015414
- GYPB (glycophorin B (MNS blood group)): EXP from CTD; IAGP from OMIM
- IL21 (interleukin 21): exacerbates, ISO PMID:25763578
- GYPA (glycophorin A (MNS blood group)): EXP from CTD; IAGP from OMIM
- CBS (cystathionine beta-synthase): susceptibility, IAGP PMID:27198213
- MIRLET7A1 (microRNA let-7a-1): treatment, ISO PMID:28123381

Genes annotated directly: IAGP from ClinVar (6):
- KITLG (KIT ligand)
- ARSI (arylsulfatase family member I)
- NME3 (NME/NM23 nucleoside diphosphate kinase 3)
- MYH10 (myosin heavy chain 10)
- SPATC1L (spermatogenesis and centriole associated 1 like)
- CFAP276 (cilia and flagella associated protein 276)

Genes annotated directly: ISS from MouseDO (4):
- ANK1 (ankyrin 1)
- AQP4 (aquaporin 4)
- HMOX1 (heme oxygenase 1)
- IFNG (interferon gamma)

Further genes annotated to more specific terms (24):
GSTP1, CLEC12A, TLR9, ACE2, ADAMTS13, ABO, HLA-DQB1, JAK3, FAS, NRG1, FCGR3A, MBL2, CCL4, TNFRSF1B, PRKAA2, IL10, PIK3CG, BSG, LTA, MIR146A, IL13, CYP2C19, CLEC11A, CAST
